DLX6 (distal-less homeobox 6)
Homo sapiens, ChEA3 tissue library, fibroblast

Content: genes co-expressed with the factor in samples of this tissue

Co-expressed genes (300):
DOK2 LMO3 CDKL1 RPS3AP46 ZNF414 ZNF66 CELF5 CD3G SLC25A48 RP11-628J14.1 PPIL6 PEAK3 MDGA2 CTD-2062F14.2 SFI1 HTATSF1P1 ALG14 UBTFL11 NIFKP4 RHD SIX3 AC002429.5 EMX2 GPLD1 POU2F3
LYPD4 RP11-451G4.2 AMER3 SLC26A4 AC091493.1 DPP6 STK31 CFAP157 LRRC4C AC083899.1 ZNF688 MSX1 LGI1 AFMID NOVA1 GPR35 GCM1 DAW1 DNAJB5P1 ATP8A2 SUZ12P1 ZNF320 MTHFD2P1 SYT12 USF1
ZNF285 KB-1980E6.2 FAM110D CACNA1E HIF3A C16orf54 MS4A2 HNF1B PCDH17 PPIAL4G AC008686.1 ASGR1 RP11-350G24.2 PAX6 EMCN SP110 CELF4 RP11-503N18.5 RND1 TRIM72 RP5-928E24.4 CCNDBP1 SKIDA1 FOXB1 LTB4R
RSRC1 OR8B5P CACNA1A AC074141.3 XKR4 PIGX SCUBE1 MIR9-1HG MS4A10 GDPGP1 PCDHB1 PCDHGB6 RP1-34L19.1 FUT2 FOXP2 TNIP3 SAMD3 SERAC1 IRF4 SLC29A4 CICP27 ZNF578 HOOK2 ADRB1 SCRG1
KXD1 RP11-154D6.2 EYA1 TRIML2 KCNMB1 TIPE1 GRIA4 HINT3 CACNA1D SULT1A1 METTL16 FAM76A ZSWIM1 ELAVL3 OPRK1 HMGN1P14 CCDC170 PGBD4 USP27X ITGAX MPZL3 IL5RA ABC7-42418200C9.1 DSTNP1 LILRA5
SHROOM1 RAB12 LRRC37A MAS1 ANO5 FKBP9P1 ZNF333 ADAMTS18 ANKS4B LLNLF-187D8.1 ZC2HC1C GJD2 MAPKBP1 CRB1 PPIE BCL10 MARVELD3 NPAS3 RIPPLY3 GPR83 EFR3B CNR2 RAD52 RP11-44M6.3 FBXL17
ANKRD13D MYO3B RHOXF2B IL1RAPL1 ZNF268 FBXO48 CD226 ZNF483 PPP1R9A PDE11A BTBD7P1 SHISA9 BPNT1 TCEANC ZNF652 KCNJ15 AC004386.4 RSKR HNRNPA1P40 PAK5 ERBB3 KHDRBS2 ICA1 GAN UBTFL9
RP1-296G17.3 C6orf132 LIPH U2AF1L4 ONECUT2 DNASE1 NOVA2 TNFRSF25 TIMM50 SPATA4 YTHDF2P1 ZNG1E MYH7B SRGAP2B HNRNPA1P54 C9orf78 NOL4 SLITRK4 DCLRE1C RND2 MIA2 MON1B FGF12 PSD4 PAH
H2BC26 GRM3 TBR1 CCNC DCP1A ZNF280B MOGAT3 BTN3A2 ZNF397 ZNF891 KLHL30 PLAG1 ZYG11A CNKSR2 SCLY DAAM1 KCNJ3 RNF122 CEP152 FAR2P1 FCGR2A ZNF284 TRMT9B PTGIR SLC16A10
STRIP2 ZBTB20 NEK5 ADNP VAMP2 EMP2 PPM1N CSF2RA VRK3 RAB2B NDRG2 SYCP3 FMR1 ACSF3 SRSF4 TTC39C PER2 SLITRK2 RBFOX3 GPATCH2 NOS1AP ABCD4 HEPACAM PXYLP1 BCDIN3D
SAMD12 RP11-334E6.2 RREB1 TLCD2 HS3ST3B1 TRIM41 NUGGC RRN3P3 FILIP1 AICDA HOMER2 RP5-994D16.11 GFOD1 MMACHC ZNF200 MIX23 ZNF527 NFATC3 PCBD2 PPARA SCYL3 SPATA17 RP11-38O23.4 ARID3A ADPRHL1
TNFSF13B RPS6KA6 BROX DOCK8 GNPTAB STAR SLITRK1 TMEM41A LANCL3 SENP2 TFAP4 PTAFR STAG2 CCNL1 CT55 NOG SHOX PRCP HAUS5 NOX4 FAM184B DCUN1D3 GABBR2 MEIOC KLLN
